Organism: Homo sapiens
Source: Harmonizome dataset GeneRIF Biological Term Annotations
Set type: biological term
Association: gene-biological term associations from literature-supported statements describing functions of genes
Measurement: association by literature curation

Genes (33):
- ACE2 (angiotensin converting enzyme 2)
- IL10 (interleukin 10)
- F2 (coagulation factor II, thrombin)
- KIR2DS5 (killer cell immunoglobulin like receptor, two Ig domains and short cytoplasmic tail 5)
- IL6 (interleukin 6)
- IFITM1 (interferon induced transmembrane protein 1)
- RHOA (ras homolog family member A)
- KIR2DL5B (killer cell immunoglobulin like receptor, two Ig domains and long cytoplasmic tail 5B)
- HMGB1 (high mobility group box 1)
- FST (follistatin)
- MIR664A (microRNA 664a)
- TNF (tumor necrosis factor)
- HLA-G (major histocompatibility complex, class I, G)
- FCGR2A (Fc gamma receptor IIa)
- RSAD2 (radical S-adenosyl methionine domain containing 2)
- MIR26A1 (microRNA 26a-1)
- MIR628 (microRNA 628)
- IL5 (interleukin 5)
- MIR576 (microRNA 576)
- MIF (macrophage migration inhibitory factor)
- MIR335 (microRNA 335)
- IL1B (interleukin 1 beta)
- MIR1260A (microRNA 1260a)
- IL21 (interleukin 21)
- PDCD1 (programmed cell death 1)
- MIR939 (microRNA 939)
- KIR2DL5A (killer cell immunoglobulin like receptor, two Ig domains and long cytoplasmic tail 5A)
- KIR3DS1 (killer cell immunoglobulin like receptor, three Ig domains and short cytoplasmic tail 1)
- MBL2 (mannose binding lectin 2)
- GNB2 (G protein subunit beta 2)
- CD55 (CD55 molecule (Cromer blood group))
- MIR141 (microRNA 141)
- IL21R (interleukin 21 receptor)

Gene set: h1n1
